# magnesium ion transmembrane transporter activity (GO:0015095)

Organism: Homo sapiens
Source: miEAA, GO Annotations indirect mature

microRNAs (351):
hsa-miR-3972, hsa-miR-6812-3p, hsa-miR-30e-5p, hsa-miR-103a-3p, hsa-miR-7-5p, hsa-miR-130a-3p, hsa-miR-6895-3p, hsa-miR-6881-3p, hsa-miR-548a-5p, hsa-miR-4292, hsa-miR-23b-3p, hsa-miR-548ay-5p, hsa-miR-548b-5p, hsa-miR-377-3p, hsa-miR-4755-3p, hsa-miR-367-3p, hsa-miR-6826-3p, hsa-miR-205-5p, hsa-miR-519d-3p, hsa-miR-192-5p, hsa-miR-4672, hsa-miR-5006-5p, hsa-miR-135b-3p, hsa-miR-1301-3p, hsa-miR-4295,
hsa-miR-6746-5p, hsa-miR-548ae-5p, hsa-miR-92b-3p, hsa-miR-6893-5p, hsa-miR-150-3p, hsa-miR-6757-3p, hsa-miR-7111-3p, hsa-miR-2113, hsa-miR-205-3p, hsa-miR-940, hsa-miR-575, hsa-miR-4762-5p, hsa-miR-92a-3p, hsa-miR-5193, hsa-miR-3202, hsa-miR-4708-5p, hsa-miR-548g-5p, hsa-miR-4524b-5p, hsa-miR-216a-3p, hsa-miR-6776-5p, hsa-miR-6876-5p, hsa-miR-9500, hsa-miR-3619-5p, hsa-miR-654-5p, hsa-miR-548n,
hsa-miR-7113-3p, hsa-miR-1306-5p, hsa-miR-548ab, hsa-miR-6731-5p, hsa-miR-513c-3p, hsa-miR-548i, hsa-miR-559, hsa-miR-6851-5p, hsa-miR-454-3p, hsa-miR-548d-5p, hsa-miR-130a-5p, hsa-miR-1236-3p, hsa-miR-4308, hsa-miR-4709-3p, hsa-miR-1914-5p, hsa-miR-4464, hsa-miR-128-3p, hsa-miR-5006-3p, hsa-miR-26b-3p, hsa-miR-769-3p, hsa-miR-377-5p, hsa-miR-1293, hsa-miR-519a-3p, hsa-miR-5196-3p, hsa-miR-1229-3p,
hsa-miR-6768-5p, hsa-miR-761, hsa-miR-548j-5p, hsa-miR-4796-3p, hsa-miR-548x-5p, hsa-miR-4770, hsa-miR-1205, hsa-miR-149-5p, hsa-miR-580-5p, hsa-miR-106a-5p, hsa-miR-1468-3p, hsa-miR-6715b-3p, hsa-miR-4671-3p, hsa-miR-8084, hsa-miR-4640-5p, hsa-miR-548w, hsa-miR-25-3p, hsa-miR-19a-3p, hsa-miR-342-3p, hsa-miR-6780a-3p, hsa-miR-5186, hsa-miR-1184, hsa-miR-126-3p, hsa-miR-4779, hsa-miR-6852-5p,
hsa-miR-1289, hsa-miR-548c-5p, hsa-miR-1260b, hsa-miR-4478, hsa-miR-7161-5p, hsa-miR-3124-3p, hsa-miR-363-3p, hsa-miR-544a, hsa-miR-4507, hsa-miR-5047, hsa-miR-646, hsa-miR-636, hsa-miR-548au-5p, hsa-miR-1343-3p, hsa-miR-876-3p, hsa-miR-155-5p, hsa-miR-5584-5p, hsa-miR-9-5p, hsa-miR-6742-3p, hsa-miR-616-3p, hsa-miR-548ak, hsa-miR-6745, hsa-miR-548e-5p, hsa-miR-301a-3p, hsa-miR-607,
hsa-miR-6892-3p, hsa-miR-17-3p, hsa-miR-6795-3p, hsa-miR-548f-5p, hsa-miR-143-5p, hsa-miR-3609, hsa-miR-760, hsa-miR-22-5p, hsa-miR-7113-5p, hsa-miR-7152-5p, hsa-miR-4722-3p, hsa-miR-3681-3p, hsa-miR-548aw, hsa-miR-4660, hsa-miR-129-5p, hsa-miR-4649-3p, hsa-miR-548y, hsa-miR-301b-3p, hsa-miR-130b-3p, hsa-miR-93-5p, hsa-miR-6791-5p, hsa-miR-6500-3p, hsa-miR-20a-5p, hsa-miR-6756-5p, hsa-miR-3606-3p,
hsa-miR-548u, hsa-miR-504-3p, hsa-miR-6895-5p, hsa-miR-4476, hsa-miR-150-5p, hsa-miR-6501-3p, hsa-miR-548ad-5p, hsa-miR-3924, hsa-miR-548am-5p, hsa-miR-23c, hsa-miR-216a-5p, hsa-miR-3652, hsa-miR-6771-5p, hsa-miR-122-5p, hsa-miR-143-3p, hsa-miR-204-3p, hsa-miR-3689d, hsa-miR-6839-3p, hsa-miR-153-5p, hsa-miR-638, hsa-miR-98-5p, hsa-miR-3667-3p, hsa-miR-4676-5p, hsa-miR-4642, hsa-miR-450b-3p,
hsa-miR-660-3p, hsa-miR-619-5p, hsa-miR-6501-5p, hsa-miR-548p, hsa-miR-3929, hsa-miR-4748, hsa-miR-16-5p, hsa-miR-513a-3p, hsa-miR-217-5p, hsa-miR-224-5p, hsa-miR-541-5p, hsa-miR-3686, hsa-miR-203a-3p, hsa-miR-548ah-5p, hsa-miR-4652-3p, hsa-miR-6774-5p, hsa-miR-3184-3p, hsa-miR-4743-3p, hsa-miR-26b-5p, hsa-miR-124-3p, hsa-miR-1267, hsa-miR-6077, hsa-miR-6807-3p, hsa-miR-23b-5p, hsa-miR-194-3p,
hsa-miR-6749-3p, hsa-miR-4301, hsa-miR-8082, hsa-miR-1976, hsa-miR-939-3p, hsa-miR-6073, hsa-let-7a-5p, hsa-miR-6086, hsa-miR-130b-5p, hsa-miR-3198, hsa-miR-1202, hsa-miR-6887-3p, hsa-miR-363-5p, hsa-miR-4257, hsa-miR-329-5p, hsa-miR-6808-5p, hsa-miR-548ap-5p, hsa-miR-6880-5p, hsa-miR-490-5p, hsa-miR-4802-5p, hsa-miR-1224-3p, hsa-miR-548ar-5p, hsa-miR-519b-3p, hsa-miR-1260a, hsa-miR-6861-5p,
hsa-miR-1827, hsa-miR-8085, hsa-miR-4668-5p, hsa-miR-4768-3p, hsa-miR-330-5p, hsa-miR-7703, hsa-miR-7110-3p, hsa-miR-548as-5p, hsa-miR-6783-3p, hsa-miR-548bb-5p, hsa-miR-526b-3p, hsa-miR-665, hsa-miR-6134, hsa-miR-218-5p, hsa-miR-3682-5p, hsa-miR-5197-5p, hsa-miR-215-5p, hsa-miR-4753-3p, hsa-miR-452-3p, hsa-miR-4432, hsa-miR-23a-5p, hsa-miR-8485, hsa-miR-1250-3p, hsa-miR-503-5p, hsa-miR-20b-5p,
hsa-miR-326, hsa-miR-4446-5p, hsa-miR-23a-3p, hsa-miR-6509-5p, hsa-miR-4423-3p, hsa-miR-635, hsa-miR-1272, hsa-miR-519c-3p, hsa-miR-1247-3p, hsa-miR-4722-5p, hsa-miR-3182, hsa-miR-32-5p, hsa-miR-744-5p, hsa-miR-3682-3p, hsa-miR-6873-3p, hsa-miR-6165, hsa-miR-579-3p, hsa-miR-24-3p, hsa-miR-4483, hsa-miR-1203, hsa-miR-3614-5p, hsa-miR-548o-5p, hsa-miR-17-5p, hsa-miR-4659a-3p, hsa-miR-4646-5p,
hsa-miR-877-3p, hsa-miR-548aj-5p, hsa-miR-4659b-3p, hsa-miR-142-3p, hsa-miR-6748-5p, hsa-miR-6727-3p, hsa-miR-5696, hsa-miR-6845-3p, hsa-miR-2276-5p, hsa-miR-6088, hsa-miR-106b-5p, hsa-miR-4726-5p, hsa-miR-3666, hsa-miR-4524a-5p, hsa-miR-181a-5p, hsa-miR-8055, hsa-miR-7160-5p, hsa-miR-323a-5p, hsa-miR-107, hsa-miR-4309, hsa-miR-4314, hsa-miR-664b-5p, hsa-miR-6514-5p, hsa-miR-3940-5p, hsa-miR-34b-3p,
hsa-miR-744-3p, hsa-miR-410-3p, hsa-miR-766-5p, hsa-miR-4534, hsa-miR-3192-5p, hsa-miR-3158-5p, hsa-miR-2277-3p, hsa-miR-3156-3p, hsa-miR-4430, hsa-miR-3944-5p, hsa-miR-3148, hsa-miR-4423-5p, hsa-miR-6747-3p, hsa-miR-214-3p, hsa-miR-676-5p, hsa-miR-6508-3p, hsa-miR-6506-5p, hsa-miR-3135b, hsa-miR-7847-3p, hsa-let-7c-5p, hsa-miR-5093, hsa-miR-642a-5p, hsa-miR-6817-3p, hsa-miR-4284, hsa-miR-6875-3p,
hsa-miR-6847-3p, hsa-miR-367-5p, hsa-miR-548aq-5p, hsa-miR-765, hsa-miR-3190-3p, hsa-miR-3914, hsa-miR-7515, hsa-miR-485-5p, hsa-miR-548h-5p, hsa-miR-4294, hsa-miR-6766-5p, hsa-miR-6515-3p, hsa-miR-4279, hsa-miR-4713-3p, hsa-miR-188-3p, hsa-miR-96-5p, hsa-miR-4325, hsa-miR-664b-3p, hsa-miR-541-3p, hsa-miR-6884-5p, hsa-miR-1263, hsa-miR-5698, hsa-miR-6760-5p, hsa-miR-4755-5p, hsa-miR-19b-3p,
hsa-miR-6870-3p
